PMC8873581-Table 1.xlsx-DEG InR Vs IR-ensembl ID INSR
Homo sapiens, Enrichr library Rummagene kinases

Study: PMC8873581
Set type: gene sets mined from supplementary tables of open-access papers
Resource: https://rummagene.com/

Genes (1147):
INTS8, NIPA1, SP4, SMAD7, RERE, SHISA5, DHX30, NDUFA10, TNFAIP6, COPE, SEC14L2, PCBD1, MXI1, PAG1, TP53INP1, CNOT8, GALNT2, SMARCD2, TAOK3, KLRG1, ARHGAP21, MAP4K5, GNG5, TM9SF3, PFKM,
HIGD1A, ZNF207, CCDC90B, BNIP1, GLA, KLHL5, VDAC1, SMARCA5, YJU2, ARL6IP5, UBE4B, ILF3, DDX17, ATP5MC2, CGGBP1, EDF1, POM121B, SETDB2, SBDS, PSMD13, RRAGB, COPS2, DBNL, SP140, PEPD,
FCRL3, PARP4, KTI12, VPS36, RFX7, POLR1E, PTS, SEC22A, KCNN4, PCED1B, PIH1D1, MLX, MIIP, DENND6A, AUTS2, KCTD18, CBX1, SETMAR, CHCHD3, SNTB2, ADRM1, ARPC3, LARP4, RNF126, COX5B,
ECHDC1, GID4, PSMD4, SEPTIN1, SDHC, MAFG, RAB6C, PRIM2, FAM107B, HSPE1, GAR1, MTRF1, ATP8B2, SEC31A, CMPK1, ITM2A, INO80E, BRD10, ST13P4, HMBOX1, ANP32CP, SLC35A4, HDAC4, MRPS30, MED13L,
B4GAT1, EMC4, ASCC3, TOX4, B4GALT2, MSL2, AP5B1, BCL7B, GCC2, NUP153, STYX, HS1BP3, PDSS2, CNIH4, UBA52, ZNF784, PGK1, CAMK1D, FGFR1OP2, PTPN11, RPRD1A, ST13, MMS19, STAU1, STX16,
YWHAG, ROCK1, PPAN, TRAPPC6B, SLC25A32, ZZEF1, NPRL2, CCZ1B, GNAI2, SDR39U1, CHD4, AAK1, CLTB, OTULINL, TRAPPC2, ZSWIM8, NCOA7, GIMAP7, NEK1, EIF3F, THADA, STIM2, CTDSP1, TAF4B, RBM12,
GOPC, SLTM, ZFP36L1, ZDHHC23, SNX6, CTCF, HK2, ACO2, APEX1, ANK3, ACTR3, ERI1, TAF6, INTS10, ZSWIM1, FCHSD1, YDJC, NME2P1, HMGN1, DNTTIP2, KPNB1, CD99L2, OTUB1, BUD31, FADD,
PPP1R3F, KPNA6, CYP4V2, AMMECR1L, EAF1, RHBDF2, SMNDC1, PWWP2B, UTP3, ZHX2, EMC1, CSNK1G3, SP3, UQCRFS1P1, PLEKHF1, XRN1, CLUH, SLIRP, WSB2, MED8, GFOD2, DEXI, RUVBL2, PDPK2P, TCEAL8,
TMEM39B, DDX1, NMD3, FEM1A, RBM25, ZBTB43, SRSF4, MACROH2A1, ARF5, KAT5, OS9, EXOC4, INPP4B, ZC3H7A, SAMSN1, CENPL, ZBTB44, RNF40, TMEM208, CISD2, ORMDL1, DPP7, LSM6, GNPNAT1, NUDT16L1,
TRIAP1, CD53, CDK11A, DROSHA, SAR1A, TALDO1, MIEF1, ATP2B1, TRAPPC3, FBXL12, ZDHHC5, NUP98, PBRM1, LMAN1, OSTC, CAMK4, FAM174C, KLC1, KDSR, SHISA3, KMT2C, NAA30, TMUB2, IMP4, ADAR,
DCAF13, MPI, ADCY3, TMED7, MED24, RPS6KB1, SRPRB, NUTF2, RABL6, SDF4, KIF1C, STARD7, TSEN15, VMA21, MAPKAPK5, SSR2, PM20D2, SNRNP35, LBH, MRPL20, PLEKHF2, UBAC2, TAGLN2, ATRAID, EIF3D,
CIAO1, APH1A, RNGTT, MED15, VSIG1, SYF2, LYRM2, PRPF19, SCAMP2, IFFO1, ATF4, ELOVL5, ZNF365, RBM7, SULT1A2, ALYREF, RMC1, GSTP1, CYTIP, NSMAF, SLC50A1, WWP1, MUC1, DDHD2, HIKESHI,
POLR3GL, MMD, CYBA, CYB561D2, PKIA, PPP3CC, NSUN6, AKAP17A, ANKHD1, RGS17, CLCN6, LARP1B, XPNPEP1, KPNA1, PREX1, AHCYL1, SIRPB1, UIMC1, RPL36AL, SERBP1, RNF121, NEDD9, ZC3HAV1, PPM1B, HNRNPU,
HIPK2, LZTS2, SLC38A2, MRPL43, SIGMAR1, DDX41, CAT, RWDD4, EIF4E, DDX19A, TM2D1, TMED7-TICAM2, ZMAT2, CFAP36, WRAP73, SLC25A4, COIL, FRMD8P1, SNAP23, SF1, BTAF1, PTPRA, ZNF146, ING4, DMXL1,
NT5DC1, SEC22C, TRMT10B, TRAK1, LUC7L3, SACM1L, NR1H2, DAZAP1, SNRNP70, CLTC, CHPF2, ACACB, TLK1, TMEM106B, PTPN1, ENDOG, ETF1, ABLIM1, YBEY, PTBP3, SIPA1, HNRNPK, PCM1, TMEM11, UNC5CL,
THRA, LMO4, PURA, SERINC3, PELI1, RWDD1, CYP51A1, TSLIG1, CAMLG, MRPL21, COLGALT1, RETREG2, TUBB4B, MAP3K7, C2CD5, UBE2E1, SEC14L1, PNRC2, CEPT1, LYRM9, GLE1, PMF1-BGLAP, SFPQ, CNIH1, DIAPH1,
NIPBL, HNRNPUL2, BLMH, NOP56, MRPL34, ETS1, JUN, NELFA, ATMIN, ORC5, STK36, BRK1, ARRB2, AKIRIN1, CREBBP, COMMD2, ZMAT5, INTS1, ID2, FIP1L1, CSNK1G1, RPS15A, EMC3, SF3B5, MCRIP2,
SEPHS1, CHMP5, RASAL3, POM121C, ALDH9A1, RNF125, SPACDR, OSBPL8, ZNF428, ATP1A1, ARHGAP30, STRN4, RNASEH2B, MRPL3, BRD4, PPCS, TMEM14EP, BANF1, ARFGEF1, BNIP3L, UBASH3B, EP300, EHBP1L1, RPL13, FBXO46,
FCRL5, TUBGCP2, UNK, MRPL19, URI1, ZCCHC8, SLC27A1, ABCC4, EXOSC6, LY96, PPHLN1, DUSP22, BCCIP, BBS7, DCTN5, IFIH1, CTSD, MRPL41, SYT11, MAP3K1, POC5, TMEM135, HNRNPLL, MAPKBP1, GCDH,
TRABD, CHST2, NSDHL, PGAM4, ELK1, NAA50, PIP4K2A, SLC13A1, ARHGAP45, SLC30A7, NDUFV1, CCDC12, GLS, SLAIN1, ENTPD4, PRKAR1A, TUBG1, PPP2R2B, NELFB, PSMG2, GTF2F2, TMEM17, BRD3, LSM5, EPB41L2,
AP2S1, WDR24, MKRN4P, PCMT1, EIF3G, HIVEP2, ZNF148, TMEM80, DBR1, ARID4B, TIPRL, LIMS1, CASP6, MAPKAPK2, EHD4, ARCN1, F8A1, GPR65, MICU1, TCF25, TTC27, TAFAZZIN, KBTBD2, IQSEC1, KLHL22,
TUBA4A, FAM241A, ADGRE5, NXT2, EID1, ADGRE2, DR1, LGALS3, KLHL7, E2F3, PRPS2, DDX23, TIMM23, AP3B1, SUCO, DFFA, MARK2, PCP4, TPRG1L, UBE2N, VPS37B, SH3TC1, TMEM109, MGAT5, UBE2Q2,
S100PBP, PHB2, COG3, GNA13, AGL, MRPS27, MIER1, XPA, ALDH5A1, ST13P5, PNISR, ARFGEF2, UBE2NL, TMEM160, GFPT1, F8A3, EXT1, TUBA1B, GCN1, P4HB, NDUFAF4, ADD1, POLD4, RABGAP1L, CDC42,
CFLAR, PRKRA, RBBP4, ZNF605, HPCAL1, VWA5A, ASNS, PTBP1, UQCRFS1, PPIE, DNAJB12, USP21, PGAP2, SSBP4, S100A4, IFT57, JUND, RPL3, UEVLD, RAF1, KIZ, AKAP8L, RPL36A, KDM3B, ELAC2,
CPOX, DENR, GTSF1, TRIM28, PTPN4, MAGED1, RAB11A, MAP2K2, SUMO2, TRA2B, TATDN1, PABPC4, TRAPPC2L, GMPPA, TREX1, CTSA, MRPL52, SYTL2, PFDN1, CDK5RAP3, PRDX2, MKRN1, ORC2, ASB1, ARHGEF1,
NME1-NME2, RALY, ATP6V1G1, DAAM1, EXOSC10, HERPUD1, UNC119, DELE1, ATG14, SETD3, BCL2, TSC22D2, TOMM22, LEPROT, RIC8B, RBM14-RBM4, GPR108, CLIP1, ZBTB11, CPSF4, VPS50, ABHD17A, VIM, ERCC1, WWC1,
IDH3G, UQCRHL, WIPF1, NLK, RPS19BP1, XRCC6, F11R, RANBP1, OR4C46, EEF1AKMT3, ERGIC3, UBA1, ITGA6, ANKHD1-EIF4EBP3, CSNK1D, ATP1B3, MPLKIP, TSLIG3A, TMEM263, ASB13, CCZ1, EIF2B1, WDFY1, NCOR2, EIF2B3,
HMGB2, PERP, ICOS, UBE2J2, FLI1, EIF4H, THOC2, UQCC5, ZFAND1, RSL24D1, AKAP17BP, LNPEP, EIF4G1, ZNF346, GMEB1, SLC7A1, MTHFD2, CDK11B, TRIM21, NR3C1, LARP7, MOB3C, TAF1D, GSKIP, PRKDC,
SOCS4, WASF2, NOL9, BRD7, ACADM, GCC1, CHERP, NFATC1, COA6, ZAP70, EVI2A, ARF1, GRAPL, ZNF462, AUP1, EEF2, MRPL18, SULT1A4, PARP10, MBNL2, RAP1BL, TRIM24, EVA1B, NUMA1, PAIP1,
FYTTD1, UBXN4, ZMYND8, SPATA13, ANTXR2, NCK2, PCBP2, TANK, RWDD2A, ARRDC1, TSPAN17, LRRC8D, RRM2B, PCGF6, TMEM14C, RBBP6, TSN, ZXDC, CHD3, FOXN2, RBM14, WDR20, ELOVL6, BMS1, YEATS4,
MTMR3, DICER1, HNRNPUL1, WSB1, GNB2, CSNK1G2, RUNX1, ARMCX6, NOL8, CRY1, RPL5, MSN, TADA3, FBXO7, GTF3C1, RBM38, NUP85, SIRPG, DCAF12, FRYL, FYN, TRIM50, VPS37A, PFN1, ALG5,
SUGP2, EIF3B, ZFAND3, RAB6A, LYRM1, ZNF143, KCNIP3, PSMD5, MAP10, TMEM169, SRSF10, RO60, GIMAP8, TSC2, COPA, GNAS, LRPAP1, POM121, STARD3NL, GMIP, ZC3H8, DBP, STK38, CD37, RER1,
SMARCA2, SUCLG2, FMC1-LUC7L2, PPP1CA, OXR1, ALDOA, CASC3, FERMT3, DYNC1H1, PDK1, AFTPH, BIRC2, COMMD9, GTPBP8, RALA, COPG1, AP3D1, FAM13B, TRMT1L, HSF2, FMC1, TMEM126B, AKNA, SMARCC2, ARF3,
RBM39, NAA25, SULT1A3, DBT, GPAA1, GOLGA1, KLF6, CDIPT, PIAS2, IL11RA, MOB1B, SPAST, RBM5, SNW1, ACVR1, CARD19, USO1, CAST, TOP3B, ADIPOR1, TIAL1, DPAGT1, CHMP2A, BCAT2, SCAND1,
SPAG1, PLIN2, AHI1, EEIG1, EMP3, RPL24, MPRIP, NSD1, STK11, SCYL3, GCLC, BEX4, TMEM156, GPBP1L1, SLC12A2, PARL, NME2, ANO10, UBR4, SACS, TRMT2B, LRRC58, SSBP2, EIF2B5, ARPP19,
ZNF280D, XKR8, F2, CSDE1, UFM1, PIGO, APOLD1, ZNF777, PTPRE, CCDC85C, TEP1, EPM2A, STAG1, PDPK1, DNAJC4, NUBP1, NELFCD, PIGH, CNOT11, RPS21, SHARPIN, HNRNPM, HSCB, EIF5, EDEM3,
RPS6KB2, ACAA1, CNST, RAB28, ZNF394, RETREG3, USF2, FZR1, PGAM1, ATXN7L3, SH3YL1, MBP, SH3BGRL3, AMBRA1, AAR2, YIPF5, PRRT3, UQCC1, RPL22, CCNB1IP1, BST2, TNIP2, SLC35A5, MYO1G, F8A2,
STIP1, UBASH3A, FBXO32, RAP1B, XRN2, SRP14, RASGRP1, SMIM12, FAM53B, TRMU, TMEM14DP, BMPR1A, LYRM7, KCTD10, MARS1, ARMC1, IMP3, TDG, AKR1B1, XPO4, LEMD3, TMBIM1, SPAG7, PLCG1, OFD1,
CELA1, YY1, KIF3B, RAB6B, GNG5B, PUSL1, TMEM14B, CEP135, NFYC, MED1, R3HDM1, H2AJ, G3BP1, ZSCAN2, WDR74, SLC30A9, TMEM9B, RNASEK, COX10, POLR3F, TUBA1A, ASB8, BCLAF1, RPIA, PDHA1,
MTX1, CIRSR, LRRN3, BRI3, TOGARAM1, HARS2, ABCB10, FXYD5, SNAPC4, SP140L, CTNNBL1, CLPTM1L, NGDN, WDR44, AGTRAP, RPL7L1, CREBL2, RBM15, SRP72, PHKG2, SLC25A14, PAK2, SCAMP1, NAA10, GRAP,
UQCRH, BIRC6, PAPSS1, PCMTD1, WTAP, CYBC1, ZGPAT, NABP1, CMTR1, GATA3, PHYH, HMGCS1, SULT1A1, BBOF1, MAF1, ZFP91, CCDC47, FXR1, UBR3, RASA1, FRMD8, BABAM1, CCDC91, KIF13B, MAD2L1BP,
TPI1, GANAB, HMGB1, AGA, MAZ, OXA1L, CSAD, ABL2, CLDN14, ARL16, NADK2, MPST, STX8, UBE2D2, UBR5, RANBP9, TLR1, NONO, RAB5B, CDC5L, SEC61G, MADD, ANAPC5, SNRPA, CYP4F3,
PARP9, METTL17, NDRG1, MNDA, CORO2A, MAP2K7, UBE3A, EIF5B, SLC75A1, PATE2, SFSWAP, ISG20L2, DENND4A, PGRMC2, WDR37, TDP1, TIMM23B, CAPNS1, UBE2K, RAB6D, HDHD2, EIF6, XAF1, TAS2R39, BLTP2,
VRK3, UBE4A, GRB2, STAMBP, ZNF335, IRF2BPL, MRPL23, RAB3GAP2, SKP2, RNF149, MAPRE1, CHM, KLHL3, PTK7, EIF3H, KARS1, BMAL1, NPM3, CDC50A, ZZZ3, PMF1, POP7, PYHIN1, GPS1, RPS15,
ADPGK, FBXW7, TMX4, UGDH, DHX38, OLFML2B, ZMAT3, SRPK2, RSRC2, ANP32A, TMED4, M6PR, KIAA2012, NOP14, CERKL, SPTLC1, ATP11B, TMEM200A, TRAK2, ATPAF1, EIF3A, CYLD, EIF4A2, CPNE8, ZBTB2,
DDX39A, ATP6V0E1, ATP5F1D, TBC1D10A, SLCO3A1, BIRC3, ZBTB49, PPAN-P2RY11, LHFPL6, RBPJ, CROT, CCDC88C, TMEM147, RDH11, RASSF1, DYNLRB1, PABIR1, SNRNP200, RAB35, RANBP2, TRAPPC6A, PPP1R21
